# glycogen storage disease Ia

Organism: Homo sapiens
Source: Rat Genome Database disease ontology annotations
Evidence codes: EXP inferred from experiment; IAGP association of genotype and phenotype; IMP mutant phenotype; ISO sequence orthology; ISS sequence or structural similarity

A glycogen storage disease I that has material basis in homozygous or compound heterozygous mutation in the G6PC gene, which encodes glucose-6-phosphatase (G6Pase), on chromosome 17q21.

Genes annotated directly (3):
- MMAB (metabolism of cobalamin associated B): IAGP from ClinVar PMID:24033266
- G6PC1 (glucose-6-phosphatase catalytic subunit 1): EXP from CTD; IAGP from ClinVar; IAGP from OMIM; 30 more | treatment, IMP PMID:20389290
- ASS1 (argininosuccinate synthase 1): IAGP from ClinVar PMID:11708871

Identifier: DOID:2749
Synonyms: G6PC1-RELATED CONDITION; GLUCOSE-6-PHOSPHATASE DEFICIENCY; GLYCOGEN STORAGE DISEASE DUE TO GLUCOSE-6-PHOSPHATASE DEFICIENCY TYPE IA; glycogen storage disease type 1A; glycogen storage disease type IA; GSD1A
Parent terms: is a autosomal recessive disease; is a glycogen storage disease I
